Organism: Homo sapiens
Source: Enrichr library GWAS Catalog 2025
Set type: genes mapped to variants associated with a trait
Resource: https://www.ebi.ac.uk/gwas

Genes (14):
- VPREB1 (V-set pre-B cell surrogate light chain 1)
- THSD4 (thrombospondin type 1 domain containing 4)
- ZNF385D (zinc finger protein 385D)
- ROBO2 (roundabout guidance receptor 2)
- NKAIN3 (sodium/potassium transporting ATPase interacting 3)
- FAM135B (family with sequence similarity 135 member B)
- CAMK4 (calcium/calmodulin dependent protein kinase IV)
- DEFA1 (defensin alpha 1)
- PIK3C3 (phosphatidylinositol 3-kinase catalytic subunit type 3)
- NMUR2 (neuromedin U receptor 2)
- RBFOX1 (RNA binding fox-1 homolog 1)
- WDR36 (WD repeat domain 36)
- RAB6C (RAB6C, member RAS oncogene family)
- RIT2 (Ras like without CAAX 2)

Gene list: PERIODONTITIS (PAL4Q3)
